Organism: Bos taurus
Source: Gene Ontology annotations
Aspect: cellular component
Evidence codes: IEA electronic annotation

Genes annotated directly (2):
- ABCA3 (ATP binding cassette subfamily A member 3): located in, IEA
- TMEM63B (transmembrane protein 63B): located in, IEA

GO term: alveolar lamellar body membrane
The lipid bilayer surrounding an alveolar lamellar body, a specialized secretory organelle found in type II pneumocytes and involved in the synthesis, secretion, and reutilization of pulmonary surfactant.
Identifier: GO:0097233
Parent terms: is a lamellar body membrane; part of alveolar lamellar body
